abnormally incomplete structure of forebrain
Xenopus tropicalis, Xenbase phenotype annotations

Abnormal(ly) incomplete structure of forebrain (Temporary definition).

Identifier: XPO:0115310

Genes whose perturbation gives this phenotype (1):
- trabd2a (TraB domain containing 2A): morpholino injection PMID:22726442
